# histone H3 methyltransferase activity

Organism: Xenopus laevis
Source: Gene Ontology annotations
Aspect: molecular function
Evidence codes: IEA electronic annotation

Catalysis of the reaction: S-adenosyl-L-methionine + a histone H3 = S-adenosyl-L-homocysteine + a methylated histone H3. Histone methylation generally occurs on either an arginine or a lysine residue.

Genes annotated directly (2):
- dot1l.L (DOT1-like histone H3K79 methyltransferase L homeolog): enables, IEA
- dot1l.S (DOT1-like histone H3K79 methyltransferase S homeolog): enables, IEA

Further genes annotated to more specific terms (38):
carm1.S, ehmt1.L, ezh1.L, ezh1.S, ezh2.L, ezh2.S, kmt2a.L, kmt2a.S, kmt2b.L, kmt2c.S, kmt2d.L, nsd1.L, nsd1.S, nsd2.L, nsd2.S, nsd3.L, prdm2.S, prmt2.L, prmt6.S, setd1a.L, setd1a.S, setd1b.L, setd1b.S, setd2.L, setd4.L,
setd7.L, setdb1.L, setdb1.S, setdb2.S, smyd1.L, smyd2.L, smyd2.S, smyd5.L, suv39h1.L, suv39h1.S, suv39h2.L, suv39h2.S, XB5904899.L

Identifier: GO:0140938
Synonyms: histone H3 methylase activity
Parent terms: is a histone methyltransferase activity
Child terms with annotated genes: histone H3K79 methyltransferase activity (2); histone H3R17 methyltransferase activity (1); histone H3K4 methyltransferase activity (18); histone H3K9 methyltransferase activity (8); histone H3K36 methyltransferase activity (8); histone H3K27 methyltransferase activity (5); histone H3R2 methyltransferase activity (2); histone H3R8 methyltransferase activity (1); histone H3R26 methyltransferase activity (1)
